Malignant Mesothelioma cell:Lung
Homo sapiens, Enrichr library CellMarker Augmented 2021

Set type: marker genes of a cell type
Resource: http://biocc.hrbmu.edu.cn/CellMarker/

Genes (98):
- ALDH3B2 (aldehyde dehydrogenase 3 family member B2)
- FOLR1 (folate receptor alpha)
- CD164L2 (CD164 molecule like 2)
- MSLN (mesothelin)
- MYO5B (myosin VB)
- DUOXA1 (dual oxidase maturation factor 1)
- TACSTD2 (tumor associated calcium signal transducer 2)
- GPR87 (G protein-coupled receptor 87)
- KRT15 (keratin 15)
- PROM2 (prominin 2)
- ESRP1 (epithelial splicing regulatory protein 1)
- SCNN1B (sodium channel epithelial 1 subunit beta)
- MUC5AC (mucin 5AC, oligomeric mucus/gel-forming)
- TRIM29 (tripartite motif containing 29)
- SLC34A2 (solute carrier family 34 member 2)
- MST1R (macrophage stimulating 1 receptor)
- BPIFB1 (BPI fold containing family B member 1)
- KRT5 (keratin 5)
- WFDC6 (WAP four-disulfide core domain 6)
- GRHL2 (grainyhead like transcription factor 2)
- RP1 (RP1 axonemal microtubule associated)
- LAMC2 (laminin subunit gamma 2)
- KLK10 (kallikrein related peptidase 10)
- ADGRF1 (adhesion G protein-coupled receptor F1)
- SPRR3 (small proline rich protein 3)
- SLPI (secretory leukocyte peptidase inhibitor)
- ELF3 (E74 like ETS transcription factor 3)
- MSMB (microseminoprotein beta)
- TMC5 (transmembrane channel like 5)
- RAB25 (RAB25, member RAS oncogene family)
- KRT6A (keratin 6A)
- MUC4 (mucin 4, cell surface associated)
- SERPINB3 (serpin family B member 3)
- KRT17 (keratin 17)
- CLDN4 (claudin 4)
- ZNF750 (zinc finger protein 750)
- CEACAM6 (CEA cell adhesion molecule 6)
- BPIFA1 (BPI fold containing family A member 1)
- WFDC2 (WAP four-disulfide core domain 2)
- GABRP (gamma-aminobutyric acid type A receptor subunit pi)
- CDH3 (cadherin 3)
- FGFBP1 (fibroblast growth factor binding protein 1)
- FXYD3 (FXYD domain containing ion transport regulator 3)
- MISP (mitotic spindle positioning)
- SCEL (sciellin)
- TSPAN1 (tetraspanin 1)
- GJB5 (gap junction protein beta 5)
- CDH1 (cadherin 1)
- KRT13 (keratin 13)
- GJB4 (gap junction protein beta 4)
- SCGB2A1 (secretoglobin family 2A member 1)
- S100A14 (S100 calcium binding protein A14)
- LY6D (lymphocyte antigen 6 family member D)
- PPL (periplakin)
- SACK1B (scaffolding CK1 anchoring protein B)
- GRB7 (growth factor receptor bound protein 7)
- CIMIP1 (ciliary microtubule inner protein 1)
- GPRC5A (G protein-coupled receptor class C group 5 member A)
- ANXA8L1 (annexin A8 like 1)
- ITGB6 (integrin subunit beta 6)
- TMC4 (transmembrane channel like 4)
- B3GNT3 (UDP-GlcNAc:betaGal beta-1,3-N-acetylglucosaminyltransferase 3)
- ANXA8 (annexin A8)
- ESRP2 (epithelial splicing regulatory protein 2)
- GJB3 (gap junction protein beta 3)
- SERPINB5 (serpin family B member 5)
- SERPINB4 (serpin family B member 4)
- KRT16 (keratin 16)
- AGR2 (anterior gradient 2, protein disulphide isomerase family member)
- SLC6A14 (solute carrier family 6 member 14)
- MUC5B (mucin 5B, oligomeric mucus/gel-forming)
- KLK11 (kallikrein related peptidase 11)
- KPNA7 (karyopherin subunit alpha 7)
- SCNN1A (sodium channel epithelial 1 subunit alpha)
- MACC1 (MET transcriptional regulator MACC1)
- EVPL (envoplakin)
- TNS4 (tensin 4)
- CYP4B1 (cytochrome P450 family 4 subfamily B member 1)
- DNAH3 (dynein axonemal heavy chain 3)
- CCDC33 (coiled-coil domain containing 33)
- ADH7 (alcohol dehydrogenase 7 (class IV), mu or sigma polypeptide)
- CXCL17 (C-X-C motif chemokine ligand 17)
- SFN (stratifin)
- LCN2 (lipocalin 2)
- VTCN1 (V-set domain containing T cell activation inhibitor 1)
- KRT7 (keratin 7)
- NECTIN4 (nectin cell adhesion molecule 4)
- PRSS22 (serine protease 22)
- EPPK1 (epiplakin 1)
- SERPINB13 (serpin family B member 13)
- VGLL1 (vestigial like family member 1)
- PSCA (prostate stem cell antigen)
- PLEKHS1 (pleckstrin homology domain containing S1)
- MUC16 (mucin 16, cell surface associated)
- TMPRSS4 (transmembrane serine protease 4)
- AQP5 (aquaporin 5)
- KRT4 (keratin 4)
- SDR16C5 (short chain dehydrogenase/reductase family 16C member 5)
